GO term: lipoyl(octanoyl) transferase activity
Species: Dictyostelium discoideum
Database: Gene Ontology annotations
Description: Catalysis of the reaction: L-lysyl-[protein] + octanoyl-[ACP] = H+ + holo-[ACP] + N6-octanoyl-L-lysyl-[protein].
Identifier: GO:0033819
Synonyms: lipoate/octanoate transferase activity; lipoyl (octanoyl)-acyl carrier protein:protein transferase activity; lipoyl (octanoyl)-acyl-carrier-protein-protein N-lipoyltransferase activity; octanoyl-acyl carrier protein-protein N-octanoyltransferase activity; octanoyl-acyl-carrier-protein-protein N-octanoyltransferase activity; octanoyl-acyl-carrier-protein:protein N-octanoyltransferase activity
Parent terms: is a acyltransferase activity, transferring groups other than amino-acyl groups; is a catalytic activity, acting on a protein
Aspect: molecular function
Evidence codes: IBA biological aspect of ancestor

Genes annotated directly (1):
- DDB_G0275417 (hypothetical protein): enables, IBA
